GO0048266 behavioral response to pain
Mus musculus, miEAA, miRWalk GO mature

microRNAs (20):
- mmu-let-7b-5p
- mmu-miR-126a-3p
- mmu-miR-126a-5p
- mmu-miR-136-5p
- mmu-miR-181a-5p
- mmu-miR-18a-5p
- mmu-miR-190a-5p
- mmu-miR-199a-3p
- mmu-miR-223-3p
- mmu-miR-24-3p
- mmu-miR-27a-3p
- mmu-miR-27b-3p
- mmu-miR-301b-3p
- mmu-miR-30c-5p
- mmu-miR-34b-5p
- mmu-miR-362-5p
- mmu-miR-541-5p
- mmu-miR-758-3p
- mmu-miR-7b-5p
- mmu-miR-9-5p
